Disease: immunodeficiency 35
Species: Homo sapiens
Database: Alliance of Genome Resources disease annotations
Description: A primary immunodeficiency disease characterized by increased susceptibility to mycobacterial infection after BCG vaccination and impaired cellular responses to IL-12, IFN-alpha/beta, IL-23, and IL-10 that has material basis in homozygous or compound heterozygous mutation in the TYK2 gene on chromosome 19p13.2.
Identifier: DOID:0111989
Synonyms: autosomal recessive HIES with atypical mycobacteriosis; autosomal recessiv HIES with atypical mycobacteriosis; Hyper-IgE Syndrome with Atypical Mycobacteriosis, Autosomal Recessive; IMD35; susceptibility to infection due to TYK2 deficiency; TYK2 Deficiency
Parent terms: is a autosomal recessive disease; is a hyper IgE syndrome; is a primary immunodeficiency disease
Evidence codes: IAGP association of genotype and phenotype

Associated genes (1):
- TYK2 (tyrosine kinase 2): implicated, IAGP
